# NPAS4 (neuronal PAS domain protein 4)

Organism: Homo sapiens
Source: ChEA3 tissue library, other lower GI
Content: genes co-expressed with the factor in samples of this tissue

Co-expressed genes (300):
KDM6B, PLXNB3, SPEG, GPR17, HSPB8, CCN1, KCNQ4, CAVIN1, MEF2D, CACNA1C, HES4, MYL9, CSRP1, DUSP8, SRF, TEAD3, TNS1, C11orf96, RHOB, RBPMS2, COL6A2, AOC3, SMTN, SLC8A2, DPT,
TP53INP2, SKI, TAGLN, MIDEAS, ASB2, RCAN1, AC018755.16, ABL1, PKD1, MTSS2, TPM2, ULK1, PDLIM7, PKD1P1, PER1, CSF1, PRIMA1, RTL3, IRF2BPL, NR4A3, HOXC6, MSRB3, FHL1, KLF2, GEM,
SMYD1, NCS1, MYADM, KCNH2, LIMS2, MYH11, KCNMA1, GIPC3, CACNA1H, TNRC18, GNAO1, HOXC8, DMPK, NYAP1, CNN1, RGMA, LTBP3, MAP7D1, SETD1B, EMILIN1, HDAC4, LMNA, COL6A1, TNXB, PLIN4,
JUND, NR4A1, NFIX, NTM, RP11-64B16.2, CNGA3, ITPKB, ZNRF2P1, COL5A1, SORBS1, CCN2, EHBP1L1, MAN2B1, CIC, IGSF9B, PIP5K1C, FILIP1L, JDP2, ADGRA2, PPP1R12C, BCL9L, NCOR2, RP11-958N24.1, WNT9A, TMEM278,
MFAP4, PIEZO1, MEGF8, RUSC2, STK40, NTSR1, MAFG, DNAJB5, GRIN2D, JPH2, KLHL29, PHF1, CTSG, MLLT1, PCP4L1, PDLIM3, H1-10, DVL3, ACTN1, BOC, TTYH3, PI16, PTGFRN, METRNL, TFE3,
NDST1, PXDC1, TSPAN18, CMIP, RAPGEF1, MAP3K14, CMA1, CTIF, HSPG2, RIN3, TP53I11, WWC3, PBXIP1, NRP2, HMCN2, SLC12A4, CSNK1G2, CASKIN1, LAMB2, SGCE, FGFR1, ZMIZ1, FOXF1, PSD, MMP23B,
KCTD10, HSPB1P1, POFUT2, AC255361.1, ZFP36L1, FBRSL1, TRIM8, MICALL1, PKD1P6, GAS7, TACR2, EGR2, ELN, RNF44, MIB2, SDC3, ARHGAP23, ADAM19, MAFK, RAI1, PGM5, ANGPTL2, DPYSL3, HDC, SVIL,
ITGA7, EGR3, MRC2, DIP2C, PDZD4, MCAM, FNBP1, LDLR, KLF4, CSRNP1, PDK2, IL11RA, ZNF865, MMP19, ADAM33, THRA, ARHGEF40, BAHCC1, FOSB, RP11-438L7.3, MMP23A, ACKR3, AC234582.2, GNA12, RP11-989E6.13,
SEPTIN6, NFATC1, ANXA6, GRIK5, JCAD, ATF3, ERF, TUBB6, PIM1, CRTC3, MLXIP, NIPAL4, FBRS, DUSP5, NACC2, IRAG1, DAB2IP, CLEC2L, RTP5, RP11-761N21.2, VASP, TMIE, DAAM2, RP11-45M22.4, BDKRB1,
PPP1R18, HSPB7, DAG1, ATN1, ZBTB4, TBX1, DUSP1, ZFAND3, COL4A2, ABCA2, CH507-42P11.8, RNF122, TPM1, TPPP, CBX7, AGPAT1, TCEAL6, KANK2, SNX33, EGR1, IQCJ-SCHIP1, WIZ, TRIB1, WBP1L, TSNARE1,
RP11-434H6.2, AMOTL2, RBPMS, KLF10, PLXNA1, PLEC, PRRC2A, FAM219A, HTRA3, PPP1R12B, FKBP9, TSPOAP1, TOM1L2, AFAP1, ITIH5, CPXM2, CHRM2, LRP1, CXCL12, MMP2, DCHS1, NPTX1, NGFR, CALCOCO1, LTBP4,
GALR2, RAVER1, ZYX, ZFP36, SBF1, HCFC1, SDF4, GLIS2, EPHB4, VCL, ADCY5, HDAC5, KHSRP, DAGLA, SH3PXD2A, MN1, LASP1, TPSAB1, BTG2, NIBAN1, SCARF2, DBN1, FAIM2, IQSEC1, REEP2
